GO term: telomere organization
Species: Saccharomyces cerevisiae S288C
Database: Gene Ontology annotations
Description: A process that is carried out at the cellular level which results in the assembly, arrangement of constituent parts, or disassembly of telomeres, terminal regions of a linear chromosome that include the telomeric DNA repeats and associated proteins.
Identifier: GO:0032200
Synonyms: chromosome organization, telomeric; organization of chromosome, telomeric region; telomere organisation
Parent terms: is a chromosome organization
Child terms with annotated genes: telomere maintenance (86); telomere assembly (1)
Aspect: biological process
Evidence codes: IMP mutant phenotype

Genes annotated directly (1):
- ECO1 (Eco1p): involved in, IMP PMID:19948494

Further genes annotated to more specific terms (87):
BRE1, BRE2, BUD32, CDC13, CGI121, DEF1, DNA2, EST1, EST2, EST3, EXO1, GAR1, GBP2, GLC7, GON7, HEK2, HRQ1, HSC82, IES3, IES4, IES5, INO80, KAE1, LCD1, MEC1,
MEC3, MPH1, MRC1, MRE11, NHP10, OGG1, PBP2, PCC1, PIF1, POL12, RAD50, RAD51, RAD52, RAD53, RAD54, RAD57, RAD59, RAD6, RAP1, RFA1, RFA2, RFA3, RIF1, RIF2, RRM3,
RTT105, SAE2, SET1, SET5, SGS1, SLX5, SLX8, STM1, STN1, SUA5, SWD1, SWD2, SWD3, TBF1, TEL1, TEL2, TEN1, TLC1, TOP2, TOP3, XRS2, YEL077C, YIL177C, YJL225C, YKU70,
YKU80, YLL066C, YLL067C, YML133C, YRF1-1, YRF1-2, YRF1-3, YRF1-4, YRF1-5, YRF1-6, YRF1-7, YRF1-8
